Organism: Canis lupus familiaris
Source: Gene Ontology annotations
Aspect: cellular component
Evidence codes: IBA biological aspect of ancestor; IEA electronic annotation

Genes annotated directly (4):
- AP1G2: part of, IEA; IBA
- AP1M2: part of, IBA
- CLBA1 (clathrin binding box of aftiphilin containing 1): part of, IBA; IEA
- SLC18A3 (solute carrier family 18 member A3): part of, IBA; IEA

Genes annotated directly: part of, IEA (5):
PHLPP2, AP1S2, LOC119868747, AP1S1, AFTPH

GO term: AP-1 adaptor complex
A heterotetrameric AP-type membrane coat adaptor complex that consists of beta1, gamma, mu1 and sigma1 subunits and links clathrin to the membrane surface of a vesicle; vesicles with AP-1-containing coats are normally found primarily in the trans-Golgi network. In at least humans, the AP-1 complex can be heterogeneric due to the existence of multiple subunit isoforms encoded by different genes (gamma1 and gamma2, mu1A and mu1B, and sigma1A, sigma1B and sigma1C).
Identifier: GO:0030121
Synonyms: HA1; HA1 clathrin adaptor
Parent terms: is a clathrin adaptor complex; part of clathrin coat of trans-Golgi network vesicle
